acetate transmembrane transporter activity
Drosophila melanogaster, Gene Ontology annotations

Enables the transfer of acetate from one side of a membrane to the other. Acetate is the 2-carbon carboxylic acid ethanoic acid.

Identifier: GO:0015123
Parent terms: is a monocarboxylic acid transmembrane transporter activity
Aspect: molecular function
Evidence codes: IMP mutant phenotype

Genes annotated directly (1):
- Targ (Tarag): enables, IMP PMID:34107298
